GO term: endodermal cell differentiation
Species: Danio rerio
Database: Gene Ontology annotations
Description: The process in which a relatively unspecialized cell acquires the specialized features of an endoderm cell, a cell of the inner of the three germ layers of the embryo.
Identifier: GO:0035987
Synonyms: endoderm cell differentiation
Parent terms: is a cell differentiation; part of endoderm formation
Child terms with annotated genes: endodermal cell fate commitment (7)
Aspect: biological process
Evidence codes: IBA biological aspect of ancestor; IEA electronic annotation; IGI genetic interaction; IMP mutant phenotype

Genes annotated directly (4):
- apela (apelin receptor early endogenous ligand): acts upstream of or within, IMP PMID:24316148
- aplnra (apelin receptor a): acts upstream of or within, IGI with aplnrb PMID:27077952 | involved in, IEA
- col12a1b (collagen, type XII, alpha 1b): involved in, IBA
- aplnrb (apelin receptor b): acts upstream of or within, IGI with aplnra PMID:27077952 | involved in, IEA

Further genes annotated to more specific terms (7):
- acvr1ba (activin A receptor type 1Ba)
- eomesa (eomesodermin homolog a)
- foxh1 (forkhead box H1)
- smad2 (SMAD family member 2)
- smad4a (SMAD family member 4a)
- tmem88a (transmembrane protein 88 a)
- tmem88b (transmembrane protein 88 b)
